Organism: Homo sapiens
Source: miEAA, miRWalk Organs mature

microRNAs (7):
- hsa-miR-1-3p
- hsa-miR-221-3p
- hsa-miR-372-3p
- hsa-miR-373-3p
- hsa-miR-302b-3p
- hsa-miR-383-5p
- hsa-miR-206

microRNA set: Germ Cells
